regulation of cellular component organization
Mus musculus, Gene Ontology annotations

Any process that modulates the frequency, rate or extent of a process involved in the formation, arrangement of constituent parts, or disassembly of cell structures, including the plasma membrane and any external encapsulating structures such as the cell wall and cell envelope.

Identifier: GO:0051128
Synonyms: regulation of cellular component organisation
Parent terms: is a regulation of cellular process
Regulates: regulates cellular component organization
Child terms with annotated genes: regulation of cell growth (447); regulation of membrane disassembly (1); regulation of very-low-density lipoprotein particle remodeling (9); regulation of endocytosis (372); regulation of cell projection organization (822); regulation of organelle organization (1230); regulation of plasma lipoprotein oxidation (2); regulation of protein-containing complex disassembly (136); regulation of protein-containing complex assembly (455); regulation of intermediate filament polymerization or depolymerization (1); regulation of centrosome cycle (59); regulation of synapse organization (407); negative regulation of cellular component organization (838); positive regulation of cellular component organization (1323); regulation of syncytium formation by plasma membrane fusion (84); regulation of phospholipid translocation (6); regulation of erythrocyte enucleation (1); regulation of inclusion body assembly (25); regulation of chylomicron remodeling (3); regulation of cell-substrate junction organization (81); regulation of hyaluranon cable assembly (3); regulation of postsynaptic membrane organization (11); regulation of synaptic vesicle membrane organization (31); regulation of cell junction assembly (317); regulation of chromatin organization (34); regulation of supramolecular fiber organization (389); regulation of extracellular matrix organization (72); regulation of iron-sulfur cluster assembly (1); regulation of adherens junction organization (5); regulation of plasma membrane organization (17); regulation of fusion of virus membrane with host plasma membrane (1); regulation of tight junction disassembly (5); regulation of membrane invagination (22); regulation of presynaptic active zone assembly (1); regulation of blood microparticle formation (2)
Aspect: biological process
Further genes annotated only to more specific terms: 2780
Evidence codes: IDA direct assay

Genes annotated directly (1):
- Stk38l (serine/threonine kinase 38 like): involved in, IDA PMID:15308672
